Organism: Homo sapiens
Source: ChEA3 tissue library, osteoblast
Content: genes co-expressed with the factor in samples of this tissue

Co-expressed genes (300):
CHST1, JARID2, CNNM4, WNT5A, SMAD7, GALNT9, PITPNC1, ITPRIP, PTGS2, MT1G, NGF, SRXN1, SMOX, TTC4, SEMA4C, ABTB3, NR1D1, BEND5, ATG9A, APCDD1L, TGFBI, BCL11B, PPP1R15A, TSPAN7, MEPCE,
MMP12, FURIN, CACNA1G, RTL6, BDKRB1, RP11-787D11.1, CYMP, AC114814.2, OR5AU1, SPRY2, NCS1, XKR8, STC2, PNMA1, CARMIL2, SEPTIN9, BMP2, TICAM1, IFNA13, ERF, BRD2, PRCC, CLCF1, RP11-779O18.2, AJAP1,
GADD45G, AL513523.1, AL513523.2, SSBP3, MRPL42P2, SNAPC2, ESM1, ZMIZ1, PPP6R1, KRTAP13-2, RNF122, IFNWP19, TEX55, ZNF777, GPR68, RP11-281O15.7, TLE3, CTC-260E6.2, OSGIN1, HAS2, SAMD1, VSTM4, EGLN3, RAB3A, GPAT3,
NCLN, PARVB, SLC26A3, SMG7, RNF4, CLMP, ELFN1, BAG3, HM13, HSPA1A, CD44, ARC, SLC41A1, MOB3A, MED26, MYO10, FGFRL1, THBD, NQO1, AP001425.14, SH3BP4, LORICRIN, PITHD1, TRIB1, IL1RN,
PLAUR, COL13A1, PRXL2B, NDUFAF4P2, CENPBD2P, RP11-410C4.1, COL6A2, FGD1, TBXAS1, SRC, HSPA7, RPS7P12, RP4-730K3.3, ARL4D, DOK2, ZBTB45, HSPA6, AC016831.5, AK4P6, OR4P1P, RP11-1094M14.1, RP11-266I3.8, RP11-3J11.1, RP11-497J7.1, RP11-640A1.4,
RPL39P33, RPSAP52, PTPRN, B4GALT2, BRIX1P1, KRTAP4-2, PSKH2, RP11-21G20.4, P4HA3, SLC6A17, TRIM16, LIF, SLC25A1P5, ZDHHC5, INSYN2B, DRGX, KRTAP9-12P, NPHP4, MAD1L1, TMEM179, HSPA1B, TREML3P, RASA3, ZDHHC18, ELK3,
SLC10A3, DUTP5, DLX2, MAFG, RP11-349G13.2, ODF1, ING1, KANK4, KCNF1, DNAJB1, TRIM16L, FHOD1, NTSR1, RPL18P11, CHRNA9, OPN1MW2, KRT8P23, AC002075.3, CFHR2, HDHD5, CTD-2515C13.1, PANX2, CTD-2516K3.3, MMP3, MLLT1,
PFKP, NAB2, RPS3AP15, JUN, RAB40C, DOT1L, AGFG2, BCL7B, IL4R, G6PD, SLC16A6, EPHB1, SPRED2, AC017104.4, GDNF, VAV2, GSC2, SSU72P6, VMO1, RP11-11A9.1, SEC14L2, SLC35A2, MAP2K1, IL6, SLC1A5,
VPS4A, FTHL18P, ESRRA, ALKBH2, PHF13, RELA, LGI2, R3HDM4, COL6A1, CCL20, ST6GALNAC4, AC254952.1, RPTOR, JMJD6, U47924.6, SLC35G2, ZNF672, HSPA1L, ST3GAL1, TFE3, NTNG1, UBTF, AC079325.6, AKR1C1, SH3KBP1,
LPL, GJA8, POFUT1, NPTX2, PCDHGC3, IL38, AC009313.2, ADCY8, NANOGP4, DPYSL4, SH2B3, HCG4P8, FNDC10, TRAF3IP2, CLDN4, RP11-160C18.4, SLC26A9, PLOD3, EMP1, H2BP6, RP11-15P13.1, TNFAIP3, CTB-161J7.1, FGFR3P1, ZNF697,
AC055876.1, FOXQ1, PROK2, KCTD5, RP11-513D4.3, WBP1LP2, DIRAS3, RP11-420K14.9, SH3GL1, USP7, RP11-343C2.11, EIF4H, MUL1, MIEF1, SACK1G, RCN3, ITGB3, DNAJC25, BMAL1, CSMD2, GALNT18, MT2A, TGFB1, CXCL8, SLC25A22,
ST3GAL2, TULP3, ARHGEF19, ELOVL1, TMEM121B, ASCL1, CTRB2, GRAP, SLC7A5P1, BSG, FERMT3, QSOX2, FGF6, TBL2, RP11-613E4.5, GPAT4, RP4-725G10.4, CKAP4, STRN4, ZNF473, ZBTB17, BAIAP2, GATAD2A, RP11-163O19.8, UBE2O

Transcription factor: SNAI1 (snail family transcriptional repressor 1)
